# spastic paraplegia 89, autosomal recessive

Organism: Homo sapiens
Source: GenCC gene-disease validity submissions

Genes (1):
- AMFR (autocrine motility factor receptor): strong (autosomal recessive, Labcorp Genetics (formerly Invitae)) PMID:37119330; moderate (autosomal recessive, G2P) PMID:37119330; strong (autosomal recessive, PanelApp Australia) PMID:37119330

Identifier: MONDO:0957274
